Organism: Rattus norvegicus
Source: Gene Ontology annotations
Aspect: biological process
Evidence codes: IBA biological aspect of ancestor; IEA electronic annotation; ISO sequence orthology; ISS sequence or structural similarity

Genes annotated directly (3):
- Agps (alkylglycerone phosphate synthase): involved in, ISS; IEA
- Far1 (fatty acyl CoA reductase 1): involved in, ISS; IEA; ISO
- Gnpat (glyceronephosphate O-acyltransferase): acts upstream of or within, ISO | involved in, IEA; IBA; ISO

Genes annotated directly: involved in, ISO (5):
- Dhrs7b (dehydrogenase/reductase 7B)
- Fasn (fatty acid synthase)
- Peds1 (plasmanylethanolamine desaturase 1)
- Pex7 (peroxisomal biogenesis factor 7)
- Selenoi (selenoprotein I)

Further genes annotated to more specific terms (5):
- Pla2g5 (phospholipase A2, group V)
- Lpcat2 (lysophosphatidylcholine acyltransferase 2)
- Chpt1 (choline phosphotransferase 1)
- Pla2g4c (phospholipase A2 group IVC)
- Pla2g4a (phospholipase A2 group 4A)

GO term: ether lipid biosynthetic process
The chemical reactions and pathways resulting in the formation of ether lipids, lipids that contain (normally) one lipid alcohol in ether linkage to one of the carbon atoms (normally C-1) of glycerol.
Identifier: GO:0008611
Synonyms: ether lipid anabolism; ether lipid biosynthesis; ether lipid formation; ether lipid synthesis
Parent terms: is a lipid biosynthetic process; is a ether lipid metabolic process; is a glycerol ether biosynthetic process
Child terms with annotated genes: platelet activating factor biosynthetic process (5)
